hemoglobin metabolic process
Bos taurus, Gene Ontology annotations

The chemical reactions and pathways involving hemoglobin, including its uptake and utilization.

Identifier: GO:0020027
Synonyms: haemoglobin metabolic process; haemoglobin metabolism; hemoglobin metabolism
Parent terms: is a protein metabolic process
Child terms with annotated genes: hemoglobin biosynthetic process (4)
Aspect: biological process
Evidence codes: ISS sequence or structural similarity

Genes annotated directly (1):
- AMBP (alpha-1-microglobulin/bikunin precursor): involved in, ISS

Further genes annotated to more specific terms (4):
- ALAS1 (5'-aminolevulinate synthase 1)
- ALAS2 (5'-aminolevulinate synthase 2)
- INHA (inhibin subunit alpha)
- INHBA (inhibin subunit beta A)
